# cellular detoxification of nitrogen compound (GO:0070458)

Organism: Homo sapiens
Source: miEAA, GO Annotations indirect mature

microRNAs (45):
hsa-miR-4793-5p hsa-miR-6741-3p hsa-miR-4772-3p hsa-miR-4434 hsa-miR-4428 hsa-miR-181a-5p hsa-miR-100-5p hsa-miR-5003-3p hsa-miR-4691-5p hsa-miR-6881-3p hsa-miR-140-3p hsa-miR-34b-3p hsa-miR-122-5p hsa-miR-4638-5p hsa-miR-6829-3p hsa-miR-4284 hsa-miR-155-5p hsa-miR-143-5p hsa-miR-1304-3p hsa-miR-5001-3p hsa-miR-1307-3p hsa-miR-1236-3p hsa-miR-4279 hsa-miR-942-5p hsa-miR-6875-3p
hsa-miR-5703 hsa-miR-4659b-3p hsa-miR-877-3p hsa-miR-92b-3p hsa-miR-6499-3p hsa-miR-6890-3p hsa-miR-6836-3p hsa-miR-627-3p hsa-miR-4695-3p hsa-miR-4668-5p hsa-miR-6791-3p hsa-miR-5693 hsa-miR-5196-3p hsa-miR-513b-3p hsa-miR-6778-3p hsa-miR-26b-5p hsa-miR-6792-3p hsa-miR-5698 hsa-miR-4516 hsa-miR-4659a-3p
